SC-13064 (NR0B1)
Homo sapiens, Harmonizome dataset NURSA Protein Complexes

Set type: protein complex
Association: protein-protein complex associations by identification of protein in complex recovered using IP-MS
Measurement: protein complex by immuno-precipitation followed by mass spectrometry

Genes (36):
- FAM216B (family with sequence similarity 216 member B)
- LRFN1 (leucine rich repeat and fibronectin type III domain containing 1)
- SYCP2 (synaptonemal complex protein 2)
- BOD1L1 (biorientation of chromosomes in cell division 1 like 1)
- HSPA6 (heat shock protein family A (Hsp70) member 6)
- ADPRHL1 (ADP-ribosylhydrolase like 1)
- RIF1 (replication timing regulatory factor 1)
- ACSM1 (acyl-CoA synthetase medium chain family member 1)
- OTOF (otoferlin)
- TUBB2A (tubulin beta 2A class IIa)
- RUVBL2 (RuvB like AAA ATPase 2)
- HSPA1B (heat shock protein family A (Hsp70) member 1B)
- CLINT1 (clathrin interactor 1)
- MORC2 (MORC family CW-type zinc finger 2)
- XRCC6 (X-ray repair cross complementing 6)
- MYO15A (myosin XVA)
- TUBB (tubulin beta class I)
- IPO11 (importin 11)
- TTC9 (tetratricopeptide repeat domain 9)
- PPARG (peroxisome proliferator activated receptor gamma)
- CYP11B2 (cytochrome P450 family 11 subfamily B member 2)
- YWHAG (tyrosine 3-monooxygenase/tryptophan 5-monooxygenase activation protein gamma)
- HSPA8 (heat shock protein family A (Hsp70) member 8)
- SSRP1 (structure specific recognition protein 1)
- EIF4A1 (eukaryotic translation initiation factor 4A1)
- VPS13B (vacuolar protein sorting 13 homolog B)
- PLEC (plectin)
- HSPD1 (heat shock protein family D (Hsp60) member 1)
- CCAR2 (cell cycle and apoptosis regulator 2)
- HSPA5 (heat shock protein family A (Hsp70) member 5)
- ACACA (acetyl-CoA carboxylase alpha)
- ARNT (aryl hydrocarbon receptor nuclear translocator)
- PSMC3IP (PSMC3 interacting protein)
- EFCAB5 (EF-hand calcium binding domain 5)
- PRDX1 (peroxiredoxin 1)
- HNRNPL (heterogeneous nuclear ribonucleoprotein L)
